PMC6604319-13072 2019 278 MOESM3 ESM.xlsx-CEM Ect TET2 DEGs DMRs hDMRs-Unnamed 9 TET2
Homo sapiens, Enrichr library Rummagene transcription factors

Study: PMC6604319
Set type: gene sets mined from supplementary tables of open-access papers
Resource: https://rummagene.com/

Genes (41):
USP17L19, MBD3L2, USP17L4, USP17L24, USP17L18, USP17L22, USP17L12, GLRX5, USP17L21, USP17L1, USP17L5, USP17L11, USP17L6P, USP17L26, USP17L15, USP17L25, USP17L3, MBD3L3, USP17L10, USP17L13, MBD3L5, USP17L28, USP17L2, TOMM20, USP17L17,
USP17L20, USP17L7, RPS2, USP17L8, PPIP5K1, RPL32, EIF4A2, CCDC107, MBD3L4, MBD3L2B, SEC14L1, USP17L30, USP17L27, USP17L29, WDR74, PARP2
